Organism: Homo sapiens
Source: Orphanet rare diseases and associated genes

Associated genes (1):
- IDH2 (isocitrate dehydrogenase (NADP(+)) 2): biomarker tested, PMID:19228619 PMID:19554337 PMID:23109653

Disease: Oligoastrocytoma
Oligoastrocytoma is a type of low-grade glioma with a mixed astrocytoma and oligodendroglioma histology, manifesting with headaches, speech and motor problems, seizures and, in some, subarachnoid haemorrhage.
Identifier: ORPHA:251656
Parent terms: is a Oligoastrocytic tumor
